Gene list: Maturation of spike protein_9694548
Species: Homo sapiens
Database: Harmonizome dataset Reactome Pathways 2024
Link: https://reactome.org/PathwayBrowser/#/R-HSA-9694548
Set type: pathway
Association: protein-pathway associations from curated pathways
Measurement: association by literature curation

Genes (37):
- CANX (calnexin)
- DAD1 (defender against cell death 1)
- DDOST (dolichyl-diphosphooligosaccharide--protein glycosyltransferase non-catalytic subunit)
- EDEM2 (ER degradation enhancing alpha-mannosidase like protein 2)
- FUT8 (fucosyltransferase 8)
- GANAB (glucosidase II alpha subunit)
- GOLGA7 (golgin A7)
- MAGT1 (magnesium transporter 1)
- MAN1B1 (mannosidase alpha class 1B member 1)
- MAN2A1 (mannosidase alpha class 2A member 1)
- MGAT1 (alpha-1,3-mannosyl-glycoprotein 2-beta-N-acetylglucosaminyltransferase)
- MGAT2 (alpha-1,6-mannosyl-glycoprotein 2-beta-N-acetylglucosaminyltransferase)
- MGAT4A (alpha-1,3-mannosyl-glycoprotein 4-beta-N-acetylglucosaminyltransferase A)
- MGAT4B (alpha-1,3-mannosyl-glycoprotein 4-beta-N-acetylglucosaminyltransferase B)
- MGAT4C (MGAT4 family member C)
- MGAT5 (alpha-1,6-mannosylglycoprotein 6-beta-N-acetylglucosaminyltransferase)
- MOGS (mannosyl-oligosaccharide glucosidase)
- PRKCSH (PRKCSH beta subunit of glucosidase II)
- RPN1 (ribophorin I)
- RPN2 (ribophorin II)
- ST3GAL1 (ST3 beta-galactoside alpha-2,3-sialyltransferase 1)
- ST3GAL2 (ST3 beta-galactoside alpha-2,3-sialyltransferase 2)
- ST3GAL3 (ST3 beta-galactoside alpha-2,3-sialyltransferase 3)
- ST3GAL4 (ST3 beta-galactoside alpha-2,3-sialyltransferase 4)
- ST6GAL1 (ST6 beta-galactoside alpha-2,6-sialyltransferase 1)
- ST6GALNAC2 (ST6 N-acetylgalactosaminide alpha-2,6-sialyltransferase 2)
- ST6GALNAC3 (ST6 N-acetylgalactosaminide alpha-2,6-sialyltransferase 3)
- ST6GALNAC4 (ST6 N-acetylgalactosaminide alpha-2,6-sialyltransferase 4)
- STT3A (STT3 oligosaccharyltransferase complex catalytic subunit A)
- TUSC3 (tumor suppressor candidate 3)
- ZDHHC11 (zDHHC palmitoyltransferase 11)
- ZDHHC2 (zDHHC palmitoyltransferase 2)
- ZDHHC20 (zDHHC palmitoyltransferase 20)
- ZDHHC3 (zDHHC palmitoyltransferase 3)
- ZDHHC5 (zDHHC palmitoyltransferase 5)
- ZDHHC8 (zDHHC palmitoyltransferase 8)
- ZDHHC9 (zDHHC palmitoyltransferase 9)
